# nonbrca1brca2

Organism: Homo sapiens
Source: Harmonizome dataset GeneRIF Biological Term Annotations
Set type: biological term
Association: gene-biological term associations from literature-supported statements describing functions of genes
Measurement: association by literature curation

Genes (7):
- AURKA (aurora kinase A)
- BAP1 (BRCA1 associated deubiquitinase 1)
- BARD1 (BRCA1 associated RING domain 1)
- BRCA1 (BRCA1 DNA repair associated)
- BRCA2 (BRCA2 DNA repair associated)
- DHX9 (DExH-box helicase 9)
- TP53 (tumor protein p53)
